RPS6KA2 (ribosomal protein S6 kinase A2)
Homo sapiens, KEA3, PhosD.All library

Content: substrates predicted by PhosD

Predicted substrates (929):
ABI1, ABL1, ABL2, ACLY, ACTN1, ACTN2, ACVR1B, ADAR, AGTPBP1, AJUBA, AKT1, ALYREF, ANAPC2, ANK3, ANKRD11, ANKRD12, ANKRD28, ANKRD40, ANKZF1, AP2A1, AP2B1, APBA2, APBB1, APBB2, APC,
APPL1, APPL2, ARAF, ARHGAP32, ARHGEF11, ARHGEF2, ARHGEF6, ARHGEF7, ARID1A, ARID4A, ARID4B, ARMC8, ARRB1, ARRB2, ASAP1, ASAP2, ASAP3, ASB7, ASCC2, ASCC3, ATE1, ATF1, ATF2, ATF3, ATF4,
ATF6, ATF7IP, ATM, ATR, AURKA, BACH1, BAG1, BARD1, BATF, BATF3, BCAR1, BCAR3, BCL10, BCL3, BCOR, BCORL1, BCR, BIN1, BIRC2, BIRC3, BMPR2, BMX, BRAF, BSG, BTK,
BUB1, BUB1B, CAB39, CABP1, CAMK1, CAMK1D, CAMK2A, CAMK2B, CAMK2G, CAMK4, CAMKK1, CAND1, CAPN2, CAPNS1, CARD9, CASP8, CASS4, CBL, CBLB, CBLC, CBR1, CBX1, CBX2, CBX3, CBX4,
CBX5, CBX8, CD2AP, CD3E, CDC34, CDK1, CDK11A, CDK14, CDK16, CDK2, CDK4, CDK7, CDK8, CDK9, CDKN2A, CDYL, CEBPA, CEBPB, CEBPD, CEBPE, CEBPG, CEBPZ, CETN2, CFLAR, CFTR,
CHD3, CHD4, CHD6, CHD7, CHD8, CHD9, CHEK1, CHEK2, CHFR, CHUK, CLTC, CNKSR1, CNOT9, CNTFR, CNTN2, COPS3, COPS4, CREB1, CREB3, CREBZF, CREM, CRIP2, CRK, CRKL, CSE1L,
CSK, CSNK1D, CSNK1E, CSNK1G1, CSNK1G2, CSNK2A1, CSNK2A2, CSTF2, CTBP1, CTBP2, CTNNB1, CTNNBL1, CTNND1, CTNND2, CTTN, CTTNBP2, CUL1, CUL2, CUL3, CUL5, CUL7, CUL9, DAAM1, DAB1, DAB2,
DAG1, DAPK1, DAPK2, DAPK3, DAXX, DCAF1, DCUN1D1, DDIT3, DDX1, DDX17, DDX21, DDX39A, DDX39B, DDX3X, DDX3Y, DDX4, DDX41, DDX42, DDX5, DDX6, DEDD, DGKI, DGKZ, DHX30, DHX8,
DHX9, DICER1, DKC1, DNM1, DNM2, DOCK1, DOCK3, DOCK9, DOK1, DOK3, DOK4, DUSP15, DVL1, DVL2, DYRK1A, E2F1, E2F4, E2F5, E2F7, EBI3, ECT2, EFCAB6, EFS, EGFR, EHMT1,
EHMT2, EIF1AX, EIF2AK4, EIF3A, EIF3K, EIF4A3, EIF5A, EIF5A2, ELAVL1, ELK1, ELK3, ELK4, ELOB, ENAH, ENOX2, EP400, EPB41, EPB41L2, EPB41L3, EPB41L5, EPHA3, EPHA4, EPHB2, EPHB3, EPS15,
EPS8, ERBB2, ERBB3, ERBB4, ERCC3, ERF, ETS1, ETS2, ETV3, ETV6, EWSR1, EZR, FADD, FCGR2B, FCGR2C, FER, FERMT2, FGD1, FGFR1, FGR, FHL1, FHL2, FHL3, FHL5, FLG,
FLI1, FLNA, FLNB, FLNC, FLT1, FN1, FOS, FOSL1, FOXC1, FOXG1, FOXH1, FOXK2, FOXL2, FOXO1, FOXO3, FOXO4, FOXP1, FOXP2, FOXP4, FRK, FRS2, FUS, FYN, G3BP1, GAB1,
GAB2, GABPB1, GAPDH, GCN1, GHR, GIT2, GPN1, GRB2, GRHPR, GRK2, GRK5, GRK6, GSK3A, GSK3B, GTF2E2, GTF2F1, GTF2F2, GTF2H1, H1-2, HCFC1, HCK, HDAC1, HDAC10, HDAC2, HDAC3,
HDAC4, HDAC5, HDAC6, HDAC7, HDAC8, HDAC9, HIPK1, HIPK2, HIPK3, HLA-B, HLTF, HMG20A, HMGB1, HNRNPA1, HNRNPA2B1, HNRNPA3, HNRNPAB, HNRNPC, HNRNPD, HNRNPDL, HNRNPH1, HNRNPH2, HNRNPH3, HNRNPL, HNRNPLL,
HNRNPM, HNRNPR, HNRNPU, HSD11B2, HSD17B10, HSPBP1, HTATIP2, HTT, IFRD1, IGF1R, IGSF21, IKBKB, IKBKE, IL4R, ILK, INO80, INPP5D, INPPL1, INSR, INTS7, IPO4, IPO5, IPO7, IRF1, IRF2,
IRF3, IRF5, IRF7, IRF8, IRF9, IRS1, IRS2, IRS4, ISG15, ISL1, ITGB4, ITK, ITSN1, JAK2, JUN, JUNB, JUND, JUP, KANK1, KAT2A, KAT2B, KAT5, KCNIP3, KDM1A, KDR,
KIF1B, KIFAP3, KIT, KPNA2, KPNA3, KPNA4, KPNB1, KRIT1, L1CAM, LARP1, LASP1, LATS1, LATS2, LCK, LDHA, LEF1, LEMD3, LIG3, LIG4, LIMD1, LIMS1, LONP1, LPP, LRRK1, LRRK2,
LYN, MACF1, MAFB, MAFF, MAFK, MALT1, MAP2K1, MAP2K6, MAP2K7, MAP3K1, MAP3K14, MAP3K3, MAP3K5, MAP3K7, MAP3K8, MAP4K1, MAP4K5, MAPK1, MAPK10, MAPK11, MAPK13, MAPK14, MAPK15, MAPK3, MAPK4,
MAPK6, MAPK7, MAPK8, MAPK9, MAPKAPK2, MARK1, MARK2, MARK3, MARK4, MATR3, MCM3AP, MCM7, MCRS1, MCTS1, MDN1, MEF2A, MEF2C, MEF2D, MELK, MET, MIB1, MICAL1, MID1, MKNK2, MKRN3,
MMS19, MORF4L1, MPZL2, MRTFA, MSI2, MSL3, MST1R, MTOR, MTPN, MTREX, MYBBP1A, MYD88, MYEF2, MYL12A, MYL12B, MYL6, MYLK, MYLK2, MYOCD, N4BP2, NAT8, NBN, NCAPD2, NCBP1, NCK1,
NCKIPSD, NEBL, NEDD8, NEDD9, NEK1, NEK6, NF1, NF2, NFASC, NFATC3, NFE2, NFE2L1, NFE2L2, NFIB, NFIC, NFKB1, NFKB2, NFKBIA, NFKBIB, NFKBIE, NIP7, NLK, NMI, NOD2, NOM1,
NOMO2, NONO, NOTCH1, NOTCH4, NSD2, NTPCR, NTRK1, NUAK2, NUCB1, NUCB2, NUCLEOLIN, NUP50, NXF1, NXF3, ORC1, ORC4, OSBPL11, OTUD7A, OTUD7B, PABPC1, PACSIN3, PAK1, PAK2, PAPSS2, PARK7,
PASK, PAX3, PAX5, PAX6, PAX7, PAX8, PAX9, PBK, PDCD11, PDCD6, PDGFRA, PDGFRB, PDLIM2, PDPK1, PEAK1, PECAM1, PEX6, PHC2, PHC3, PIAS1, PIAS2, PIAS3, PIAS4, PIK3C2B, PIK3CA,
PIK3CB, PIK3CD, PIK3R1, PIK3R2, PIK3R3, PKP2, PLCG1, PLD2, PLEKHA4, PLK1, PLS3, POLR2G, POLR2H, POLR3F, POT1, PPARGC1A, PPFIA1, PPFIBP2, PPP1R12A, PPP1R12C, PPP1R13L, PPP2R1A, PPP2R1B, PPP2R5A, PPP2R5C,
PPP2R5D, PPP4R1, PRAM1, PRICKLE3, PRKACA, PRKCA, PRKCD, PRKCE, PRKCH, PRKCI, PRKCZ, PRKD2, PRKDC, PRKG1, PRKN, PSG2, PSG9, PSMC1, PSMC2, PSMC3, PSMC4, PSMC5, PSMC6, PSMD1, PSMD10,
PSMD11, PSMD12, PSMD2, PSMD5, PSMD6, PSPC1, PSTPIP1, PTK2, PTK2B, PTPN11, PTPN14, PTPN4, PTPN6, PTPRB, PTPRG, PTPRJ, PTPRK, PTPRO, PTPRS, PTPRZ1, PXN, PYCR2, RAD23A, RAD23B, RAD51,
RAF1, RALY, RALYL, RANBP1, RANBP2, RANBP3, RANGAP1, RASA1, RASGRP1, RBM15, RBM4, RBM48, RBM6, RBM7, RBM8A, RBPJ, RBPMS, RBPMS2, RCN2, RCVRN, RECQL5, REL, RELA, RELB, REPS1,
REPS2, RET, RFC1, RFC4, RFC5, RFX1, RFX3, RGS7, RIC8A, RIF1, RIN3, RIOK2, RIOK3, RIPK1, RIPK2, RIPK3, RNF14, RNF25, RNF31, RNF8, RNGTT, RPA1, RPA2, RPA3, RPL23A,
RPS11, RPS27A, RPS6KA1, RPS6KA2, RPS6KA3, RPS6KA4, RPS6KA5, RPS6KB1, RPS6KC1, RRP12, RSPH14, RUNX1, RUNX2, RUNX3, RUVBL1, RUVBL2, S100A11, S100A4, S100B, SAFB, SAFB2, SAMD4B, SAMSN1, SARNP, SART3,
SASH3, SAT2, SBF2, SBK1, SCYL2, SF3A1, SF3B1, SF3B2, SF3B6, SFN, SFPQ, SGK1, SH2D2A, SH3KBP1, SH3PXD2A, SHANK1, SHANK2, SHANK3, SHB, SHC1, SHD, SHPRH, SLC25A12, SMAD1, SMAD2,
SMAD3, SMAD4, SMAD5, SMAD6, SMAD7, SMAD9, SMARCA2, SMARCA4, SMARCA5, SMARCAD1, SMARCC1, SMARCC2, SMG1, SNCAIP, SNIP1, SNRNP200, SNRNP70, SNTA1, SOCS1, SOCS6, SORBS3, SORD, SOS1, SOS2, SOX12,
SOX18, SOX2, SOX5, SOX6, SOX8, SOX9, SP100, SPEN, SPI1, SPTBN1, SQSTM1, SRC, SRCAP, SRF, SRI, SRP54, SRPK1, SRSF11, SRSF2, SRSF4, SSB, ST13, STAP1, STAT1, STAT3,
STAT5A, STAT5B, STAT6, STK11, STK16, STK35, STK38, SUMO1, SUMO2, SUMO3, SUMO4, SUPT6H, SUV39H1, SUV39H2, SYK, TAF15, TAF2, TARDBP, TBK1, TBP, TBX3, TBX5, TCF7L2, TDP2, TES,
TEX10, TFCP2, TGFB1I1, TGFBR1, TGFBR2, TGM2, THAP11, THOC1, TIA1, TIAL1, TJP1, TLN2, TNFRSF10A, TNFRSF1A, TNIK, TNK2, TNPO1, TNPO3, TNRC6B, TNS2, TOX4, TP53, TP53BP2, TP63, TP73,
TRADD, TRIB3, TRIP10, TRIP4, TRIP6, TRRAP, TSC2, TSSK3, TSSK4, TTI1, TTI2, TUT1, U2AF2, UBA1, UBA2, UBA3, UBA52, UBASH3A, UBASH3B, UBB, UBD, UBE2C, UBE2D1, UBE2D2, UBE2D3,
UBE2E1, UBE2H, UBE2I, UBE2K, UBE2L3, UBE2M, UBE2N, UBE2V1, UBE2Z, UBQLN4, UBTF, UBXN7, UFC1, UHRF1, UHRF2, UNC45B, UNC5A, UNC5B, UNC5CL, USP14, USP24, USP34, USP5, USP9X, VASP,
VAV1, VAV2, VAV3, VCAM1, VCP, VHL, VSIR, WAS, WASL, WEE1, WNK1, WTIP, XBP1, XPO1, XPO4, XPO5, XRCC6, YBX1, YWHAB, YWHAE, YWHAG, YWHAH, YWHAQ, YWHAZ, ZAP70,
ZBP1, ZCCHC14, ZDHHC17, ZYX
